Organism: Homo sapiens
Source: Enrichr library DisGeNET
Set type: genes associated with a disease
Resource: https://www.disgenet.org

Genes (41):
- APOE (apolipoprotein E)
- NOTCH1 (notch receptor 1)
- IL13 (interleukin 13)
- KLF4 (KLF transcription factor 4)
- SERPINE1 (serpin family E member 1)
- SPATC1L (spermatogenesis and centriole associated 1 like)
- HP (haptoglobin)
- ALOX5 (arachidonate 5-lipoxygenase)
- COMP (cartilage oligomeric matrix protein)
- ACE (angiotensin I converting enzyme)
- SKI (SKI proto-oncogene)
- SMAD3 (SMAD family member 3)
- FOXO4 (forkhead box O4)
- TNFRSF11B (TNF receptor superfamily member 11b)
- MMP3 (matrix metallopeptidase 3)
- VPS51 (VPS51 subunit of GARP complex)
- MMP17 (matrix metallopeptidase 17)
- MMP9 (matrix metallopeptidase 9)
- LEP (leptin)
- MIR29B2 (microRNA 29b-2)
- MIR29B1 (microRNA 29b-1)
- RNASE13 (ribonuclease A family member 13 (inactive))
- IS1 (Adolescent idiopathic scoliosis)
- MIR145 (microRNA 145)
- KLF15 (KLF transcription factor 15)
- S100A12 (S100 calcium binding protein A12)
- FBN1 (fibrillin 1)
- THBS1 (thrombospondin 1)
- CCL2 (C-C motif chemokine ligand 2)
- CTSS (cathepsin S)
- ANGPT2 (angiopoietin 2)
- STAT3 (signal transducer and activator of transcription 3)
- ADAMTS7 (ADAM metallopeptidase with thrombospondin type 1 motif 7)
- MMP2 (matrix metallopeptidase 2)
- LTB4R (leukotriene B4 receptor)
- TNC (tenascin C)
- SPP1 (secreted phosphoprotein 1)
- NKX2-5 (NK2 homeobox 5)
- XBP1 (X-box binding protein 1)
- AGT (angiotensinogen)
- RNU6-2 (RNA, U6 small nuclear 2)

Gene set: Aortic aneurysm without mention of rupture NOS
